Organism: Homo sapiens
Source: DoRothEA
Confidence scale: A (highest, curated) to E (lowest, predicted from motifs or co-expression)

Confidence A, negative mode of regulation (4):
CCND1, CLU, MYC, NFKB1

Confidence A, positive mode of regulation (86):
IL12B, NAT1, IL4R, PLA2G4A, SMAD4, FAS, HSPA1A, PENK, IL6, SMAD7, MMP1, GATA3, STIM1, NQO1, PDHA1, TP53, SP3, CREM, CSTA, NOS1, GREB1, BCL2L1, CDH1, IL2, MMP2,
VEGFD, CXCL8, FGF2, HLA-DRA, MMP3, EZR, STAR, CCL2, SPRR3, FASN, NGF, TNFAIP6, NFATC1, ACP5, ERCC1, ARNT, PDGFB, IL1A, RUNX2, CD40LG, VEGFA, ERCC4, UBP1, PGR, NTF3,
ACTA1, MAF, BCL2L11, FOSL1, NEFL, ITGA5, NPPA, PPARD, FASLG, GSTP1, DDIT3, CDKN1A, HSPH1, LOXL4, CCL5, SRR, NTS, IL1B, LRIG2, MMP7, NR3C1, CD69, MMP9, IL12A, PLAU,
BATF3, CDK4, CTSL, FOXA1, CSF2, IL2RA, MELTF, VDR, NOS2, PTGS2, PLAUR

Transcription factor: FOS (Fos proto-oncogene, AP-1 transcription factor subunit)
